# regulation of mitophagy

Organism: Homo sapiens
Source: Harmonizome dataset GO Biological Process Annotations 2023
Set type: biological process
Association: gene-biological process associations from curated gene annotations
Measurement: association by literature curation

Any process that modulates the frequency, rate or extent of macromitophagy. (Gene Ontology, GO_1901524)

Genes (8):
AMBRA1 GDF1 IRGM PINK1 SLC25A4 SLC25A5 TSC2 VPS13D

Link: http://amigo.geneontology.org/amigo/term/GO_1901524
